Open wounds of head; neck; and trunk
Homo sapiens, Enrichr library PheWeb 2019

Set type: genes mapped to variants associated with a trait
Resource: http://pheweb.sph.umich.edu/

Genes (29):
PCDH17, FRMPD4, TCF7L2, AC022210.1, NCK2, TG, SFRP4, DKK2, MREG, RSPO2, LINC00908, FAM3C, SGK1, ECRG4, CRIM1, SMYD3, CEP85L, SRRM4, SLC2A1, CNTN4, RAMP3, TRABD2A, MTCL1, GLRA3, VEPH1,
HEMK2, ZNF28, CSNK1A1L, BACH1
